ZNF488 (zinc finger protein 488)
Homo sapiens, ChEA3 tissue library, liver

Content: genes co-expressed with the factor in samples of this tissue

Co-expressed genes (300):
MISP MALL C19orf33 REEP4 ERN2 CYP2S1 AGR3 SERPINB5 AP1S3 CTB-102L5.4 GLB1L2 GPI S100A6 PKP3 SLC25A5P1 CKMT1A DEGS2 JPT1 KRT19 RNPEP CKMT1B SPINT2 FUT2 LGALS3BP UQCRFS1P1
SLCO4A1 LGALS4 GJB5 PRXL2B EPS8L3 GMDS LSM4 FDFT1 RP1-232L24.4 TFF1 UBE2SP2 ELL3 GRHL3 ELOVL1 TECR CLDN7 ATP5F1B PPP1R14D HPCA MCU TMEM54 KCNN4 FXYD3 RNF223 SLC17A7
ANXA3 EPN3 TMBIM1 CHMP4C CREG2 RPUSD1 MSLN RHOF UQCRFS1 MSL3B MST1R MYO1A AGR2 UNC93B1 SACK1E ACTBP9 MBOAT7 FABP5 ABHD11 TSPO AACS GIPC1 BZW2 TMEM147 AP1M2
RP11-234B24.6 PDCD6 TNFRSF11A LGALS3 SULT2B1 PRR15L GDPD3 BCL2L15 AL928654.7 MARCKSL1 AOC1 CLIC1 BIK ALDOAP1 FABP5P7 SLC16A5 CALML4 SFR1 PTGES2 PDCD2L VDAC2 ANKRD22 TSEN34 ATP5MC3 AP1S1
RP11-81M19.3 ABITRAM TUBB4B S100A16 HSPD1P6 KRT8P12 PHLDA2 LPCAT4 CDC42EP2 SLC9A2 SLC75A1 S100A11 UPK3B KRT8P20 GPX2 RPS2P5 DNAAF3 KRT8P5 C14orf39 ALDOAP2 RIN1 UBE2S INAVA UNC93B2 RUSC1
SRI SELENOW PHPT1 ADAP1 TECRP1 MANSC1 PGAM1 SLC61A1 LEMD1 MMP28 C1orf210 ZNF321P PUDP TFF3 KDF1 CORO2A CFL1 RP11-415K20.1 KRT8P33 EIF3I CRYBG2 RUNDC1 RPL18 SLC52A2 RUVBL2
GPR35 BANF1P3 RP11-364L4.1 C6orf132 POLR2H TSPAN15 ZNF524 VILL TSPAN8 PRKCG S100A10 TRIM16 ACTG1P19 ARHGEF16 HES2 CDC20P1 KRT8P9 S100A5 UBA52P6 ZDHHC8BP BAK1 KRT8P45 LA16C-3G11.7 SLC2A6 PRELID3B
KRT8P38 EXOSC3P1 RP11-6K23.1 KRT8P43 GJB3 ALDOA NUDT19 SLC6A14 BAX PPP2R1A RP11-447H19.1 NICOL1 ACTBP11 CRIP1 COXFA4L2 UBE2T RP11-169K16.8 CBLC RP11-692N5.2 CTC-512J14.7 TPI1 KRT8P31 UNC93B5 CANT1 TNFSF15
CTD-2267D19.4 KRT8P13 ACTBP2 GDF9 KRT18P17 PHGR1 TJP3 CTD-2518G19.1 ITGB4 CDC20 RPS2P46 WDR5 GAPDHP65 KRT8P37 DYNC2I2 KRT8P14 RP11-681N23.1 SHC1P2 HS3ST1 RP11-575C1.1 ELMO3 POLR3K PSMD8 RPS2P7 TMPRSS4
KRT8P7 PLPP2 ANXA2 C3orf49 GAPDHP1 MLST8 KRT8P18 EIF4A1P4 GAPDHP40 RP11-57C13.5 RPL13AP20 UQCRHL AVPI1 KRT8 POF1B MYO7B SLC44A4 PRELID1P1 TSPAN3 FA2H KRT8P3 CIAPIN1 RHNO1 KRT8P49 GAPDHP63
YDJC RP11-302B13.5 KRT8P21 ARPC1A GAPDHP64 RP11-408P14.1 CIMIP2A MAD2L1 RHPN2 GAPDHP38 PTK6 TMPRSS3 TMEM253 GDE1 KRT8P42 RAB6D RHBDL2 SENP3-EIF4A1 KLF5 TUBA1C HSPA8P8 KRT8P10 KRT8P19 AC073264.10 USP21
ZDHHC12 KRT19P1 EEF1GP1 AC011933.2 ACTG1P1 PUSL1 CKS2 NPM1P6 RASSF7 AQP12B PFKFB2 CYSTM1 CLBA1 SYNGR2 ZNF90 PAFAH1B3 RARG PRSS8 GALNT3 SLC35F2 CT83 ARHGEF39 RPS6P25 GAPDHP72 PI3
